Organism: Homo sapiens
Source: miEAA, GO Annotations indirect mature

microRNAs (14):
hsa-miR-4786-3p hsa-miR-660-3p hsa-miR-6876-5p hsa-miR-8065 hsa-miR-6508-3p hsa-let-7b-5p hsa-miR-4476 hsa-miR-205-5p hsa-miR-4726-5p hsa-miR-1976 hsa-miR-22-3p hsa-miR-4640-5p hsa-miR-671-5p hsa-miR-1306-5p

microRNA set: nuclear migration along microtubule (GO:0030473)
